decreased mature ovarian follicle number
Mus musculus (genes given as human orthologs), Harmonizome dataset MPO Gene-Phenotype Associations

fewer than normal numbers of ovarian follicles that are ready for ovulation and present a blanched spot (the follicular stigma) where the graafian follicle is about to rupture on the surface of the ovary; a first maturation (meiotic) division of the primary oocyte usually occurs just prior to rupture of the follicle (Mammalian Phenotype Ontology, MP_0002682)

Link: http://www.informatics.jax.org/searches/Phat.cgi?id=MP:0002682
Set type: phenotype
Association: gene-phenotype associations from phenotyping studies of knockout mice
Measurement: association by various assays depending on phenotype

Genes (54):
FANCM, ARID5B, GJA1, KISS1R, LHCGR, EGR1, TEX12, ESR1, ADAMTS1, FANCA, PROKR2, KISS1, MCM8, KPNA1, SYCE1, SELENBP1, HELQ, CSF1, RSPO1, CSF2, CCS, FOXO3, KL, VDR, SMC1B,
FSHR, IMMP2L, FANCD2, CGA, FST, GDF9, APC, FOXL2, VGF, ZGLP1, ZFX, NPC1, TAF4B, FSHB, CYP27B1, SYCE3, SPO11, FZD1, DAZAP1, CDK6, RAD21L1, HSF2, UBB, STRA8, FADS2,
SLX4, LEPR, LATS1, SOD1
